TRA2B
Homo sapiens, miEAA, NPInter mature

microRNAs (72):
hsa-miR-200a-5p, hsa-miR-92a-1-5p, hsa-miR-96-5p, hsa-miR-1251-5p, hsa-miR-30d-3p, hsa-miR-196b-3p, hsa-miR-3129-5p, hsa-miR-221-3p, hsa-miR-369-3p, hsa-miR-139-3p, hsa-miR-106b-3p, hsa-miR-542-3p, hsa-miR-212-5p, hsa-miR-151a-3p, hsa-miR-31-5p, hsa-miR-422a, hsa-miR-367-3p, hsa-miR-92b-3p, hsa-miR-494-3p, hsa-miR-409-5p, hsa-miR-6504-3p, hsa-miR-4264, hsa-miR-30e-3p, hsa-miR-381-3p, hsa-miR-300,
hsa-miR-382-5p, hsa-miR-501-3p, hsa-miR-384, hsa-miR-532-3p, hsa-miR-143-3p, hsa-miR-26a-1-3p, hsa-miR-30b-3p, hsa-miR-363-5p, hsa-miR-379-3p, hsa-miR-433-3p, hsa-miR-365a-3p, hsa-miR-200c-3p, hsa-miR-9-5p, hsa-miR-141-3p, hsa-miR-371a-3p, hsa-miR-429, hsa-miR-548u, hsa-miR-6835-3p, hsa-miR-665, hsa-miR-378h, hsa-miR-144-3p, hsa-miR-1178-3p, hsa-miR-6884-5p, hsa-miR-186-3p, hsa-miR-339-5p,
hsa-miR-365b-3p, hsa-miR-374c-5p, hsa-miR-138-2-3p, hsa-miR-582-3p, hsa-miR-138-1-3p, hsa-miR-135b-5p, hsa-miR-199a-5p, hsa-miR-3064-3p, hsa-miR-378a-5p, hsa-miR-199b-5p, hsa-miR-485-3p, hsa-miR-888-3p, hsa-miR-326, hsa-miR-129-5p, hsa-miR-378c, hsa-miR-330-3p, hsa-miR-4676-3p, hsa-miR-200b-5p, hsa-miR-3529-5p, hsa-miR-106a-3p, hsa-miR-655-3p, hsa-miR-25-3p
